Organism: Danio rerio
Source: Gene Ontology annotations
Aspect: molecular function
Evidence codes: IBA biological aspect of ancestor; IEA electronic annotation

Genes annotated directly: enables, IEA; IBA (4):
purbb, purba, purab, purg

GO term: purine-rich negative regulatory element binding
Binding to a 30-bp purine-rich negative regulatory element; the best characterized such element is found in the first intronic region of the rat cardiac alpha-myosin heavy chain gene, and contains two palindromic high-affinity Ets-binding sites (CTTCCCTGGAAG). The presence of this element restricts expression of the gene containing it to cardiac myocytes.
Identifier: GO:0032422
Parent terms: is a transcription cis-regulatory region binding
